# normal polyphosphate catabolism during cellular response to phosphate starvation

Organism: Schizosaccharomyces pombe
Source: PomBase single-locus phenotype annotations

A cellular process phenotype observed in the vegetative growth phase of the life cycle in which the breakdown of polyphosphate is normal (i.e. indistinguishable from wild type) during a cellular response to phosphate starvation.

Genes whose perturbation gives this phenotype (2):
- pho1 (extracellular acid phosphatase Pho1): pho1-132 (unknown, Not assayed or wild type, Substance quantification) PMID:1318242
- pho2 (4-phosphoerythronate phosphatase/2-phosphoglycolate phophatase): pho2-1 (unknown, Not assayed or wild type, Substance quantification) PMID:1318242

Identifier: FYPO:0007153
Synonyms: normal polyphosphate catabolic process during cellular response to phosphate starvation; normal polyphosphate catabolism during cellular response to phosphate starvation during vegetative growth; normal polyphosphate degradation during cellular response to phosphate starvation
Parent terms: is a normal metabolic process during vegetative growth
